Organism: Homo sapiens
Source: Human Phenotype Ontology gene annotations

Genes with this phenotype in their diseases (2):
- RPL17 (ribosomal protein L17): Diamond-Blackfan anemia 22 (OMIM:621262, 1/1)
- ECE1 (endothelin converting enzyme 1): Hirschsprung disease, cardiac defects, and autonomic dysfunction (OMIM:613870, 1/1)

Phenotype: Interphalangeal thumb joint contracture
Chronic loss of joint motion of the interphalangeal joint of the thumb due to structural changes in non-bony tissue. This joint is also called Articulatio interphalangealis pollicis.
Identifier: HP:0009626
Synonyms: Contracture of the interphalangeal joint of the thumb; Interphalangeal extension contractures of thumbs
Parent terms: is a Interphalangeal joint contracture of finger; is a Thumb contracture
